# polyprenol catabolic process

Organism: Homo sapiens
Source: miEAA, miRPathDB GO Biological process mature

microRNAs (1):
- hsa-miR-3611
